# median tooth

Organism: Drosophila melanogaster
Source: FlyBase phenotype annotations (phenotypic class, or the anatomical structure affected)

A grey, shovel-like structure that marks the site where the posterior roof of the atrium merges with the inner layer of the dorsal pouch. It is on the midline of the atrium, at the level of the anterior processes of the H-piece (hypostomal sclerite). It is characteristic of the first larval stage.

Genes whose perturbation gives this phenotype (8):
- bcd (bicoid): bcd<NRE2> PMID:12015297; bcd<NRE1> PMID:12015297
- cnc (cap-n-collar): cnc<C.hs> PMID:9778513; cnc<C29> PMID:10952900; cnc<VL110> PMID:9778513; 3 more
- cv-c (crossveinless c): cv-c<M62> PMID:15843408
- exd (extradenticle): exd<1> PMID:9832527
- kkv (krotzkopf verkehrt): kkv<63-20> PMID:15747378
- nej (nejire): nej<Q7> PMID:9832527; nej<TA57> PMID:9832527
- sls (sallimus): sls<C138> (ectopic) PMID:7498774
- spen (split ends): spen<poc361> PMID:10556062

Identifier: FBbt:00001861
Synonyms: unpaired labrum
Parent terms: is a cuticular specialization; part of labral segment; part of pharyngeal sclerite
